Short Stature, Onychodysplasia, Facial Dysmorphism, and Hypotrichosis
Homo sapiens, Rat Genome Database disease ontology annotations

Identifier: DOID:9003030
Synonyms: POC1A-RELATED CONDITION; SHORT STATURE-ONYCHODYSPLASIA-FACIAL DYSMORPHISM-HYPOTRICHOSIS SYNDROME; SOFT; SOFT Syndrome
Parent terms: is a hypotrichosis; is a Malformed Nails; is a Facies; is a Growth Disorders
Evidence codes: IAGP association of genotype and phenotype

Genes annotated directly (1):
- POC1A (POC1 centriolar protein A): IAGP from ClinVar; IAGP from OMIM; IAGP from ClinVar PMID:25741868; 1 more
